microRNA set: negative regulation of myofibroblast differentiation (GO:1904761)
Species: Rattus norvegicus
Database: miEAA, GO Annotations indirect mature

microRNAs (4):
rno-miR-93-5p rno-miR-21-5p rno-miR-106b-5p rno-miR-499-5p
